Organism: Homo sapiens
Source: GenCC gene-disease validity submissions

Genes (2):
- MYH1 (myosin heavy chain 1): limited (autosomal recessive, PanelApp Australia) PMID:33755318
- OBSCN (obscurin, cytoskeletal calmodulin and titin-interacting RhoGEF): strong (autosomal recessive, PanelApp Australia) PMID:17716621 PMID:25173926

Disease: rhabdomyolysis
Identifier: MONDO:0005290
